Disease: neurodevelopmental disorder with hypotonia, language delay, and skeletal defects with or without seizures
Species: Xenopus laevis
Database: Alliance of Genome Resources disease annotations
Description: An autosomal dominant intellectual developmental disorder characterized by behavioral abnormalities and developmental delay ranging from mild-to-moderate impaired intellectual development with expressive language delay to severly impaired intellectual development, severe hypotonia with delayed walking or inability to walk, and poor or absent speech that has material basis in heterozygous mutation in the CACNA1C gene on chromosome 12p13.33.
Identifier: DOID:0070536
Synonyms: NEDHLSS
Parent terms: is a autosomal dominant intellectual developmental disorder; is a bone disease; is a epilepsy; is a Language Development Disorders; is a Muscle Hypotonia
Evidence codes: IEA electronic annotation

Associated genes (2):
- cacna1c.L (calcium channel, voltage-dependent, L type, alpha 1C subunit L homeolog): implicated via orthology, IEA based on CACNA1C (Hsa)
- cacna1c.S (calcium channel, voltage-dependent, L type, alpha 1C subunit S homeolog): implicated via orthology, IEA based on CACNA1C (Hsa)
